# AACAUGA

Organism: Gallus gallus
Source: miEAA, miRBase Seed family mature

microRNAs (1):
- gga-miR-1667-3p
